cardiac jelly
Danio rerio, FishEnrichr library Phenotype GeneRIF Predicted zscore

Set type: genes predicted for the term from their co-expression with genes already linked to it

Genes (102):
- ism1 (isthmin 1)
- tgfb3 (transforming growth factor, beta 3)
- lama5 (laminin subunit alpha 5)
- wnt5b (wingless-type MMTV integration site family, member 5b)
- gata4 (GATA binding protein 4)
- cmlc1 (cardiac myosin light chain-1)
- slit3 (slit homolog 3 (Drosophila))
- mef2ca (myocyte enhancer factor 2ca)
- frem1b (Fras1 related extracellular matrix 1b)
- macf1a (microtubule actin crosslinking factor 1a)
- msna (moesin a)
- itga5 (integrin subunit alpha 5)
- kdrl (kinase insert domain receptor like)
- pdgfra (platelet-derived growth factor receptor, alpha polypeptide)
- sox18 (SRY-box transcription factor 18)
- tgfb2 (transforming growth factor, beta 2)
- col12a1b (collagen, type XII, alpha 1b)
- ephb4a (eph receptor B4a)
- gna12a (G protein subunit alpha 12a)
- nppb (natriuretic peptide B)
- foxc1b (forkhead box C1b)
- gata6 (GATA binding protein 6)
- cav1 (caveolin 1)
- myo1cb (myosin Ic, paralog b)
- foxc1a (forkhead box C1a)
- tnnt2a (troponin T type 2a (cardiac))
- myo1ea (myosin IEa)
- jam3b (junctional adhesion molecule 3b)
- gata5 (GATA binding protein 5)
- wls (Wnt ligand secretion mediator)
- tbx5a (T-box transcription factor 5a)
- wwtr1 (WW domain containing transcription regulator 1)
- tmem88a (transmembrane protein 88 a)
- vclb (vinculin b)
- fgf3 (fibroblast growth factor 3)
- pard6gb (par-6 family cell polarity regulator gamma b)
- mylk3 (myosin light chain kinase 3)
- gas6 (growth arrest specific 6)
- creb3l2 (cAMP responsive element binding protein 3 like 2)
- rock2a (rho-associated, coiled-coil containing protein kinase 2a)
- egfl7 (EGF like domain multiple 7)
- amotl2a (angiomotin like 2a)
- myh10 (myosin, heavy chain 10, non-muscle)
- ptch2 (patched 2)
- esama (endothelial cell adhesion molecule a)
- notch1b (notch receptor 1b)
- trpv4 (transient receptor potential cation channel, subfamily V, member 4)
- msrb3 (methionine sulfoxide reductase B3)
- tbx20 (T-box transcription factor 20)
- bmp10 (bone morphogenetic protein 10)
- pdgfrb (platelet-derived growth factor receptor, beta polypeptide)
- dusp6 (dual specificity phosphatase 6)
- heg1 (heart development protein with EGF like domains 1)
- pkd2 (polycystic kidney disease 2)
- hspa12b (heat shock protein family A (Hsp70) member 12B)
- sox9a (SRY-box transcription factor 9a)
- stat3 (signal transducer and activator of transcription 3 (acute-phase response factor))
- hspb7 (heat shock protein family B (small) member 7)
- cdon (cell adhesion associated, oncogene regulated)
- rnf207b (ring finger protein 207b)
- cdh5 (cadherin 5)
- cnn2 (calponin 2)
- il6st (interleukin 6 cytokine family signal transduce)
- cdh2 (cadherin 2, type 1, N-cadherin (neuronal))
- lrrc39 (leucine rich repeat containing 39)
- myo18ab (myosin XVIIIA b)
- net1 (neuroepithelial cell transforming 1)
- ephb4b (eph receptor B4b)
- ntn2 (netrin 2)
- ppp2r3a (protein phosphatase 2, regulatory subunit B'', alpha)
- plod1a (procollagen-lysine, 2-oxoglutarate 5-dioxygenase 1a)
- adgra2 (adhesion G protein-coupled receptor A2)
- ednraa (endothelin receptor type Aa)
- mmp15b (matrix metallopeptidase 15b)
- ccdc80 (coiled-coil domain containing 80)
- igf2bp1 (insulin like growth factor 2 mRNA binding protein 1)
- gpc4 (glypican 4)
- flncb (filamin C, gamma b (actin binding protein 280))
- sele (selectin E)
- vgll4b (vestigial-like family member 4b)
- yap1 (Yes1 associated transcriptional regulator)
- sdc2 (syndecan 2)
- kdr (kinase insert domain receptor (a type III receptor tyrosine kinase))
- crip2 (cysteine rich protein 2)
- hmcn2 (hemicentin 2)
- fzd2 (frizzled class receptor 2)
- tie1 (tyrosine kinase with immunoglobulin-like and EGF-like domains 1)
- kank2 (KN motif and ankyrin repeat domains 2)
- lrp5 (low density lipoprotein receptor-related protein 5)
- popdc2 (popeye domain cAMP effector 2)
- mcamb (melanoma cell adhesion molecule b)
- ltbp3 (latent transforming growth factor beta binding protein 3)
- flt1 (fms related receptor tyrosine kinase 1)
- itgb1a (integrin subunit beta 1a)
- col18a1a (collagen type XVIII alpha 1 chain a)
- igf2b (insulin like growth factor 2b)
- lamb1a (laminin subunit beta 1a)
- tcf3a (transcription factor 3a)
- krt8 (keratin 8)
- smo (smoothened, frizzled class receptor)
- prdm5 (PR domain containing 5)
- kcnh6a (potassium voltage-gated channel subfamily H member 6a)
